microRNA set: UCACCCC
Species: Homo sapiens
Database: miEAA, miRBase Seed family mature

microRNAs (1):
hsa-miR-6802-3p
